Compound: DESONIDE
Species: Homo sapiens
Database: Probes & Drugs

Targets (5):
- PGR (progesterone receptor): biochemical pActivity 7.19
- NR3C1 (nuclear receptor subfamily 3 group C member 1): agonist; biochemical pActivity 7.8; drug target
- ESRRG (estrogen related receptor gamma): modulator
- ESRRA (estrogen related receptor alpha): modulator
- ESRRB (estrogen related receptor beta): modulator
